Organism: Homo sapiens
Source: Enrichr library DisGeNET
Set type: genes associated with a disease
Resource: https://www.disgenet.org

Genes (29):
- BAP1 (BRCA1 associated deubiquitinase 1)
- BTG2 (BTG anti-proliferation factor 2)
- CCND1 (cyclin D1)
- CD70 (CD70 molecule)
- CDK2 (cyclin dependent kinase 2)
- CDKN2A (cyclin dependent kinase inhibitor 2A)
- CYLD (CYLD lysine 63 deubiquitinase)
- DPYD (dihydropyrimidine dehydrogenase)
- EGFR (epidermal growth factor receptor)
- EGR1 (early growth response 1)
- ERBB2 (erb-b2 receptor tyrosine kinase 2)
- FLT4 (fms related receptor tyrosine kinase 4)
- HMGB1 (high mobility group box 1)
- HPP1
- HRAS (HRas proto-oncogene, GTPase)
- HSP90AA1 (heat shock protein 90 alpha family class A member 1)
- IGF1R (insulin like growth factor 1 receptor)
- KIT (KIT proto-oncogene, receptor tyrosine kinase)
- KRAS (KRas proto-oncogene, GTPase)
- MGMT (O-6-methylguanine-DNA methyltransferase)
- MT-CO2 (mitochondrially encoded cytochrome c oxidase II)
- NGF (nerve growth factor)
- NUTM1 (NUT midline carcinoma family member 1)
- PBRM1 (polybromo 1)
- PTGES (prostaglandin E synthase)
- PTGES2 (prostaglandin E synthase 2)
- PTGS2 (prostaglandin-endoperoxide synthase 2)
- TP53 (tumor protein p53)
- UMPS (uridine monophosphate synthetase)

Gene set: Thymic Carcinoma
